Transcription factor: ONECUT2 (one cut homeobox 2)
Organism: Homo sapiens
Source: TFLink, small- and large-scale evidence (part 1 of 3)

Targets (7720):
CCHCR1, GLT8D2, DRG1, BTN3A1, CERS5, CCT8, CENPS-CORT, SVIP, FAM13C, STX2, GJB1, SETD5, ETS2, CARF, ZNF266, PMAIP1, CDNF, SYT8, CLN5, PTPN2, ITGA3, CCDC88C, ATM, ACVR1B, ADCY10,
OLAH, LRRFIP2, QRFPR, SPRED1, MME, LDHB, SMARCA4, RAB2B, TOPAZ1, REPIN1, PDE4B, DENND2C, PCDH20, TSC1, IFI35, WFDC11, STIL, RPGRIP1, NOP56, SINHCAF, CDCA3, GSTP1, PLEKHB2, CFAP410, VWA5A,
VAPA, RANBP6, PARM1, OMA1, CCDC122, HOXC11, PACSIN2, SMPDL3B, KCNMB4, SIRPG, ARRDC4, DEPDC5, HELLS, SENP8, LRRC27, MECOM, BPIFC, RSRC2, LRRC49, COPS4, ZNF521, ITGB5, GATAD2A, MAZ, SAYSD1,
SPATA6, AK4, MRPL20, KIF6, MTHFS, NME5, RAET1E, MYC, HSPA8, KCTD20, KIAA1671, MCTP1, MRPL41, MRPL48, RHOT1, SLC9A9, BIK, TMEM229B, THUMPD2, PHF14, PRPSAP2, ALK, KRT10-AS1, FIP1L1, APBB2,
RIGI, RAP1B, TTC14, KCNMB2, SLC38A7, MYEF2, WDR37, RNFT1, PACC1, EPHA7, PDLIM4, VAV1, RLN1, SLC25A40, MAT2A, BRD7, ZFAT, RAP2A, ATF5, CYP3A4, HSPA1B, CD209, DARS2, ZNF354B, C20orf96,
NSMCE3, CLK3, CAMLG, HSPB8, ATP5ME, MTUS1, SRD5A3, PIKFYVE, SNX8, ILK, LIMS1, SNTG1, LRP10, HADHB, OR52N4, KPNA1, TRNT1, SNX27, ZBTB20, POFUT2, EPHB2, TP53BP1, MRPL22, LDAF1, ABCB7,
SCAF1, B4GALT3, NDUFA1, SLC14A2, SPMIP2, RNF13, MPHOSPH8, MIA2, RNASE4, PRIM2, MUTYH, DYNLT2B, MAST2, INTS7, RHOBTB3, TMPRSS7, RAB3IL1, VDAC3, ANKRD18A, MMP28, PPARD, VCAM1, API5, DNAJC12, PIK3IP1,
PKNOX2, DNAH14, SP4, NKRF, RBM47, ESYT2, LAPTM4B, SH3GLB2, PPP1R12B, INTS5, NSMAF, PPIA, TPM3, CLRN1, RAD1, TRAV5, MFF, RMND1, PPIP5K2, TAF15, IL1A, PRMT2, WLS, TESPA1, MFSD11,
ABCB9, KPNA6, DOK6, MB, HSPA14, H3C1, MARF1, AZI2, RHPN2, MSRA, IGDCC3, LRIF1, RNFT2, TMEM139, SLC46A1, FBXL18, MPZL1, ZNF474, GNRHR, STRADA, TMT1B, TXNDC16, PAPLN, TMEM260, PHF20L1,
PAWR, NXPE3, ARPP21, BRD2, DNAJB4, RPS6KB2, NRG3, TGFBR1, TRBV6-6, TSPYL4, CBLIF, SSH1, ARL6IP1, SULF2, WDR12, ZNF736, ASPHD1, ARID1A, TBCB, ACOT8, UNC79, MTREX, ATL1, SLC4A2, DCTD,
TATDN1, GTF3C1, ZNF146, ZNF680, ADORA1, FRRS1L, UBA5, MCMBP, NPEPPS, YTHDF2, IGSF9, POLE4, PHF12, CAPN2, FAM95C, PPP2R1B, MEGF6, TBCEL, PLEKHG3, DYNC2H1, HDGFL3, ZNF721, GJE1, CIMAP1C, TNNI3K,
OMD, GALNT5, HTR3C, FNDC7, LSM14B, EPHB1, UBAP2L, ARFGEF2, CLCN5, SPATA13, CEBPG, NPLOC4, MRNIP, SRR, MCHR1, MACROD2, USP6NL, ROBO2, CUZD1, UTP3, KNSTRN, FBXL20, SRPK2, MYT1L, FGFR1OP2,
RAB36, MRPL30, RNF10, ATRNL1, MTF2, ERCC6L2, H1-4, RUFY2, TWF2, SERTAD3, SLC39A14, RBPJ, CTPS1, PKD1L2, FARS2, CANT1, C8A, MED31, TBC1D22A, SUCLG1, NHEJ1, PHC1, ATP2A2, RSF1, CHRDL2,
HNRNPD, ADH4, HDAC11, EMD, OTUD4, COA5, TSSK3, SETD4, FAM107B, COL5A2, CHPT1, STK17A, RBM38, SPX, RMND5A, MX2, NUDCD3, ZNF143, NRDE2, KDSR, SLC39A13, CACNB2, ST6GAL1, SRI, FXN,
TMEM120B, SFXN2, SLC35C1, C7orf25, ZNF251, METTL25B, BBS12, RNPEPL1, SSBP2, ASCC2, OR10AG1, CDV3, FTSJ3, CAPN7, PRELID3A, RBBP4, SNRNP27, NEK10, MOV10L1, RAB31, MCPH1, GPAT3, PIP5KL1, OFD1, KIAA0930,
CBLN2, DENND11, PPIL3, PARP2, EPN2, SEC24C, IRF9, RPH3AL, TM2D3, TTN, DLG1, MRPL34, TRPS1, SHCBP1, FAM78A, GOSR1, C12orf57, KIF2C, RNPC3, TLN1, ATP2C1, C11orf71, FTO, PDXDC1, NUDT9,
UROD, UGT2B15, ZNF8, VPS45, BICDL1, DNAJC16, DYNC1LI2, ARPC4-TTLL3, ROGDI, TBX19, AKIRIN2, MRPS15, SYTL2, PLEKHG7, CCL20, CALCOCO1, MTRR, MED7, ZNF846, LRIG3, RPN1, RAD23A, ABCD4, SNRPA1, UBE2F,
SCG5, RMI2, PGP, ACADSB, BMAL1, COLGALT1, NT5DC4, PBOV1, ZC3H4, FBXL19, CAVIN2, SENP7, USP41P, NABP1, DSC3, MORC1, GRAP2, LNPK, DTWD2, CTNNA3, MED16, EHD4, TAS2R10, TPD52L1, GGA3,
GGA2, FKBP15, SERPINB11, RAPGEF6, LMOD3, FBXW7, C3orf85, TBC1D14, ANGEL2, UQCRFS1, ATP2B4, GPR155, PLEKHG2, USP44, MYO1B, SSUH2, TRAJ14, ZNF81, TRIM54, GLIPR1L2, SMUG1, FH, ARL6, KLHL10, CRTC3,
DEPDC4, TBC1D16, INTS3, KDM1A, HOXC13, ANKRD50, HMGN1, CSRNP2, GTF2E2, SF3B6, ADAM10, CPSF3, GPX5, NOMO3, CAP2, TCF4, RPL23, LYRM9, PDLIM3, MICOS10, NRAS, KIF5C, CBX5, NRG4, SELENBP1,
OR13D1, SSX3, SHANK2, CC2D1B, LATS1, ARHGEF3, TLL2, OR52N2, GLI2, ERMARD, ZDHHC16, TM2D2, EIF4G2, PAAF1, HBB, ARHGAP5, C16orf89, STAU2, TUBA4B, PRR18, DGAT2, CHCHD6, TMEM86A, TRPA1, ESR1,
TMEM41A, TMED8, TADA1, CHST10, PIPOX, TEX9, MYO18A, WDR76, PLRG1, SLC38A1, ZBED8L, EPM2A, ZFP82, MTCL1, TMEM45A, FOLR1, ANKRD39, LMO4, GALNT1, IFRD1, WDR83OS, TMX1, APOF, SF3A3, EHD2,
NT5C1B-RDH14, HOXC4, GGCT, FRMD1, BLMH, ZFAND6, FAM110A, APBA3, PLEKHA5, TMEM214, MCRS1, SLC2A2, CDIP1, PRAC2, STIM2, PLS1, TLE4, ENAM, EDA, NDUFA9, CAPN1, CDK17, ELP3, CHP1, HRNR,
CYTH3, NDFIP1, TOP2B, SMIM13, ALG6, PTGES3L, ZNF672, SSR4, SPIN2B, PHGDH, MAFB, TIAM2, TRIP12, C1QTNF7, RAB28, GNB2, RPN2, FAM3C, ABCB8, OCLN, C11orf40, TMEM240, TOP6BL, AASDHPPT, WDHD1,
PGBD1, KRT40, SELENOI, SCNN1G, DCAF17, RAB3IP, MAPKAP1, JSRP1, APBA1, KRTAP29-1, ECHDC2, NEU1, OR4K5, ENTPD5, KRTAP15-1, ASPSCR1, C17orf75, AHCY, GOLM1, GCLC, MPDU1, FAM135A, HDAC3, CPNE8, ERVK3-1,
RAB3D, BDKRB1, LAT2, LARP1, CCDC28A-AS1, SPATS2L, SLC25A24, PSTK, MAP1LC3B, SLFN12, DPH5, KALRN, TOGARAM1, NOSIP, NDEL1, RARB, MAP7, AOX1, DNAJC25, GSKIP, ENTPD6, HGSNAT, ZNF200, FOCAD, VNN3P,
NDUFB4, AREL1, NBEAL1, HSH2D, ANKRD22, SOD1, GABRR2, TMEM177, KGD4, UGT2B11, MEF2D, MYL2, GZMH, KRTAP3-2, SOCS2, TBL1XR1, TBX3, SERPINB1, CPSF6, URI1, OSBP, CAGE1, ZNG1E, TRAPPC3, TMEM39B,
AGA, MATN1, MCRIP2, FBXO24, RASEF, AP4E1, BAG5, TESMIN, AKR7A3, SMG6, BMPR2, ODAM, SAT1, LRRC57, MYCBPAP, ALKAL2, FABP5, SNX5, MEAK7, IGKJ3, CEACAM21, HOMER2, PARP11, EGF, FHL1,
CCDC81, EIF5A2, MKRN2OS, HOGA1, ENHO, FAM229B, FAM161B, USP28, GOT1, NOX4, UBE2F-SCLY, ANGPT1, MRPL44, TPP2, CDPF1, PHTF2, GNAS, RPL14, SERINC5, CD6, PNPO, TFF1, ITGAE, KLRD1, ZG16B,
MTR, CYP4F2, CLCA1, RUBCN, ALDH7A1, SOX4, ZYG11A, DNAJC4, KLHDC9, KCNIP3, ABHD4, NEK7, JCAD, L3MBTL3, INTS9, ERVFRD-1, CSN1S1, STON2, MS4A12, AGFG1, COMMD4, EPS15, OSBPL1A, C22orf31, BFSP2,
TXNL4A, EFTUD2, GLUL, ASNS, PSKH2, PDLIM1, TCP1, RNF115, ZCCHC8, ZBED8, COL17A1, CHDH, MYBPHL, BEND6, TAAR5, BRIX1, ALKBH5, NCMAP, PRR14L, TMPRSS13, EFCAB8, TTC7B, IFI16, NDUFS3, NCOA4,
OPALIN, LRSAM1, CHADL, PLCG1, ITGA6, CYREN, INAVA, IL5RA, RASSF3, EEF1E1-BLOC1S5, NPTX2, VWA5B1, IRF1, SERAC1, RSPRY1, PGGT1B, CCT6A, CR2, CCM2, PRRT2, S100PBP, PIGM, SLC17A8, RADIL, THBS1,
NET1, AKIRIN1, SMAD2, POMT2, BRCA1, H4C1, HHLA1, FAR2, CORIN, TNIP2, PRAMEF11, UTS2B, NAT8, DCPH1, HEXD, PGBD3, CEP41, DBF4, TRAV13-2, ADAMTSL5, WFDC6, PHPT1, ZNF529, CCNG2, ZNF568,
SYCP1, BTN3A3, UBE2G1, MARCHF11, SESN1, TOP3A, DDB1, PSD4, ZNF793, POLN, TMEM184C, GSDMC, RAB3B, ARK2N, ELAVL2, CHIC2, IRF6, IL1RAP, FAM3B, EIF3F, KDM1B, ARNT2, ZNF789, SF1, GNA12,
ZNF580, TPRG1, ZNF175, SCYL2, SHC4, POC1B, N4BP1, GALNT18, COX6B2, ZMYM2, ASB3, TAS1R1, EHD3, MARCKS, SRP54, SUPT3H, SEPSECS, SKIL, ATRIP, ZFC3H1, VILL, SCG2, COX17, HHLA2, DELE1,
CBR3, SYNE2, VPS39, GNPAT, NREP, KTN1, LCE2D, PPFIBP2, GBE1, SH3TC2, SMG7, CCDC110, PCDHA13, MIS12, CFAP221, PCDHB7, EYA1, ZWILCH, COMMD3, HPGD, HEY1, CLLU1, PCGF6, KNL1, NDC1,
PLEKHM1, GNPNAT1, BIN1, QDPR, PPP3CC, BRPF1, ARFIP1, TUBA1B, LECT2, BTRC, HSPA9, FYB2, LIPH, GTPBP4, PLSCR1, CDC14B, SLC12A1, GPATCH8, MAN1C1, ITGB1, HSPH1, PMM2, PCDH10, ARL15, ACIN1,
FBXO8, IVL, RANBP3, TMT1A, F10, ITPRIP, UBTD1, MCM9, DHX36, PDCD2, ASB6, TOPBP1, AP3S2, ETV6, XIRP2, GNS, SMIM30, PTK2B, NDUFA12, LTBP1, WTAP, FNBP4, MRPS16, CHD6, SAMD4A,
TMEM51, PRELID3B, RTRAF, RPA3, STK33, ABHD16A, KRTAP2-4, MAP1B, STK35, MAP3K7CL, SIDT1, CYB5B, KRT6A, SLC9D1, FOXP1, EXT2, TEKT3, ALKBH8, COL10A1, ZFP1, MOB3B, ANKRD37, EPRS1, XPOT, DDO,
TM9SF3, SDCCAG8, DUSP11, RANBP9, KBTBD6, PIP5K1A, TMPRSS3, NENF, KANK1, TBC1D20, COLEC11, APPL1, WDR41, ZNF444, PARD6B, TAS2R7, SPMIP10, ACSS3, KLHL38, MAP4K3, CRY1, FAM111B, METTL26, SEC14L1, FBXO3,
AKR1B15, DYNAP, ABCA8, RETREG2, WRNIP1, PCBP3, LYNX1, NUP50, NOP9, RAB3GAP1, AP4S1, AP5M1, DMXL1, DNAJC28, KLHL9, ZNF829, TUBA8, ABCE1, CUL3, MYH10, NAXD, ZIC2, UTP25, TBCA, NEXN,
GLMN, GSTM4, SERPING1, CCDC57, CAPZB, SLC1A4, ANKRA2, GCA, MTX1, ASB7, NCKAP1, MGST1, NBEA, ANKIB1, KLHL25, ETS1, IFI6, BBOX1, FKSG59, FBXO21, DDX17, FBXL5, DDX50, PRDX4, ATP6V1G3,
ANKS1A, RAVER2, DLG2, CLIP4, MOK, POLR2B, ABCC8, RPS21, SSBP1, FANCM, POP5, EXOSC2, BAG3, PNPLA5, PPRC1, TCEA1, RAE1, ZNF76, SUPT5H, CLDN22, EIF6, OS9, ISG20, TCEANC2, FAM120AOS,
PNPLA8, IGHV3-20, DPAGT1, CWF19L2, LEPR, RPS12, CCR7, RPL28, MATN2, SERINC2, VEPH1, HELQ, SLC20A1, CCNL1, PLK1, AMZ2, TXN, MEA1, BFAR, CDH3, ADGRG2, EEF2K, ROR1, MAPK9, EARS2,
IFT20, CTSB, SLC9B2, DCTN1, ABHD12, GRB10, TTLL7, H2AC11, TUFT1, ZNF518A, SYNJ1, ZDHHC4, DLEU1, NUB1, PHLDB2, FEN1, SERTAD4, TMEM126A, PNPT1, RASGRF1, SI, FGD5, TTC38, MYO5B, PRNP,
PSMA8, SOCS6, EZH2, TMPO, NFASC, BCL2, CRIPAK, CRLF3, CCDC152, XBP1, PSMA2, FAM47E, CCDC183, SEMA6A, ARHGAP12, CYP3A43, ERG28, USF3, ITGA1, ITPR1, ATG9A, ZNF567, RPS6KB1, RCN1, ATF6,
ETFB, MYCBP, SFI1, IL40, HPS3, S100A1, STIP1, MAPT, SORBS2, SCML4, PRB1, USP21, ALOXE3, DGKG, PRKAR1A, MTARC1, UBE4A, ANO10, SLC4A8, METTL15, UVRAG, NFE2L2, YIPF3, SMIM10L2B, GRSF1,
ASXL2, RABEP2, PCDHB11, TMEM266, CCPG1, RAB27B, BEND3, PLEC, RBMS1, KLLN, CHEK1, CACNB4, HLA-DMA, ERLIN2, SSNA1, BAHCC1, LRIG1, VANGL1, ERGIC2, CLEC16A, VN1R4, DDX46, RNF146, TACC2, IQGAP2,
ELMO3, CALHM4, TMEM94, BPTF, ZNF624, DYNC2LI1, ERMN, DRC10, SLC4A11, CCDC39, ALS2, SLC26A5, RNF38, CSNK1D, RAB11FIP5, ONECUT2, SAR1B, ACBD3, OSBPL10, ADAM12, KLHDC2, TNPO1, IER3IP1, TBR1, FDX2,
ABCA4, RSPH4A, BASP1, PDK4, EFCAB14, SLFN12L, ZNF585A, DSP, MAP2K5, CUL1, PIAS1, MAP4, PMFBP1, ZEB1, CXCL2, TRIP11, FASTKD2, SPATA20, TOR1AIP1, OVCH1, PHF20, MT-ND3, POLM, SLU7, IPO8,
AK5, ISL1, A2M, HECTD4, AQP5, ZNF281, CHRM3, PPM1D, RAB18, IL7R, DHFR2, THOC1, WDR25, FAXDC2, SEL1L2, FANK1, CD320, SMIM12, CLINT1, TMPRSS11B, PTRHD1, PPP1R1C, ADCK5, UBQLN2, COPS7B,
TRIM24, NDUFAF5, S100B, NEO1, TMEM161B, TANC1, ABHD14B, ZNF318, FDXACB1, DEPDC1, ATP8A1, GSAP, SLC9B1, PPP1R3D, HARS1, MARCHF7, SMIM31, NFKB1, VCP, RAB33B, POLI, STAM, HHIP, RPL36AL, TTC27,
KDM4D, ATP8B4, SARM1, DOCK7, VPS51, IL4R, DIDO1, REXO2, CD55, ZNF347, QTRT2, OSBP2, TSG101, GGT7, SGPL1, CRYGA, MFSD1, OR5AU1, ZDHHC12, ARID1B, UTP6, BCL11A, STAP2, DHX9, ACP6,
GNB4, CANX, ARF4, UGT1A1, TRBV24-1, MYBPC1, HPS1, C3orf52, WASHC5, SNRNP70, FAM120B, HEATR5A, APRT, UBE2K, RELCH, BMX, DDX5, SEC22C, SMC1B, OGN, TCF12, ZFP30, THYN1, ZNF260, AARSD1,
C6orf89, NOP58, HSF2BP, ENPEP, KRTAP20-2, OGT, ZFP62, PFKFB2, TRAV17, GCNT2, TRMO, CLCA2, FZR1, RALGAPA1, ZNF483, CAND1, TERF1, IKBKE, RABGAP1L, NAA20, MRPL53, SERPINB6, EPHA6, PCK1, IFT88,
FRMD6, GBP7, ITK, FAM91A1, UBXN4, GALNT12, SLC1A2, FKBP6, MRPS22, CDK19, OR2M7, STARD13, TMPRSS6, DLL1, ZCCHC14, PET100, DMRT3, ZFP69B, PKNOX1, SLC13A4, COPS8, ANKFY1, CATSPERE, AP1M1, ZFHX2,
SNRPD1, CYP1A2, SCAMP1, KLRC4, RBIS, HIKESHI, NDUFAF4, UBE2N, CHUK, AADAC, TFDP2, SLIT2, STUM, TSEN2, SH3D19, ENTREP1, PCDHB1, DDX19B, CYP11A1, AQP7, PPIG, DYNLT2, HERC3, TMEM33, IPO11,
NAA16, TUBB4B, PUS1, ZNG1A, P3R3URF, DNM3, EFHC1, MFSD6, RNF114, RASGRP3, ABHD5, MSRB2, SNX31, JTB, ISOC2, NPHP3, HMCN1, MS4A4E, NADK2, NUP107, RFPL3S, ANXA4, DYRK4, ALDH1A1, CHAMP1,
PRKD1, SKIC3, C12orf56, ABCA1, RBM24, CLNS1A, SOS1, AQR, ASB8, CRYGS, SPIDR, ARHGAP18, NAV3, SAMD13, LDLRAD4, CNIH1, OR4E2, LAMA3, SGCE, TSPAN8, USPL1, DCAF16, REELD1, ZNF317, LIG3,
GLRX2, C1orf87, TIMM10, TMEM220, ZNF608, TMEM54, CYP2S1, URM1, DNAJB1, HOXA10, KCTD3, CACNG7, TTF2, DKK4, NRBP1, CD164, DGAT1, FBXO42, MTMR11, SDR39U1, TDRD5, CLIP1, NRBF2, TTLL2, CASK,
PKIB, ZNF878, SLC25A25, TOX3, MAGEA11, RBM33, IYD, LY6G6D, SLC39A11, CARD14, DAB2, OR2G3, PTGFR, POLR1C, CP, IKZF4, TBC1D31, CFAP70, IGHV3-30-5, HPS5, RAB6D, PTPRM, APOL5, YWHAH, CDCA7L,
ATP11B, POLR3G, CDKN2C, RNF24, CCDC125, C5, TTC32, GET1, RPL18, PRSS27, JAKMIP1, KDM7A, PITPNM1, DNAJA1, SF3B1, IL1RAPL1, FRRS1, EIF4A3, OGA, PPP2R3A, CDC37L1, CCNJ, BCAT1, STC1, NHSL1,
DRP2, SLAIN2, DOCK4, HACL2, DCAF1, CNNM1, TM7SF3, PTPN4, OLR1, MRPS11, DUSP23, GAL3ST3, ECE1, RAP1A, EXOSC1, CHN1, EPN1, APBA2, POLR2G, BAP1, IFT46, KYAT3, ATG10, LAMB3, HERC5,
ATP13A4, DEDD, SMARCC1, PI4K2B, RALGPS2, SRP9, KLKB1, LAMTOR1, TBCD, ABR, GARNL3, COX5B, GPATCH3, LRRC8D, GABBR1, CD38, AMDHD2, SLC25A38, ALDOA, PLEKHS1, CCT6B, CENPA, ATR, FHDC1, TRIM44,
C9orf40, ERC1, FHL2, WFDC13, STMN1, SNTG2, PPP2R5C, MED20, TMC1, RNF145, ALDH1A2, ACADM, CCDC91, ST3GAL3, TLCD5, HEATR5B, PDK1, HAX1, KRTAP4-1, SH3BP5L, TLR5, OTUD3, MYH15, RPS7, ACBD4,
TRPC7, A1BG, KDM8, MPP1, TGFBR2, CACNA1G, SLC25A32, NUCLEOLIN, SP100, TLCD4, SLC30A10, KDM3A, QTMAN, STOML1, TIMM50, THAP10, ANKRD40, CFAP54, STK32B, ARID5B, PHF21A, TXNRD2, VPS13C, RAB4A, RRM2,
DROSHA, CTBP2, ZSCAN30, TTC13, SCAF11, CALCOCO2, RPL7, ELP1, TRIM27, SPG21, MED11, TRBV11-3, MALRD1, INPP5K, SNRNP48, MED23, RMI1, SEPTIN9, AP3B1, CFAP20, CES5A, ZNF274, HOXB8, RSAD1, GPX2,
ECH1, UGP2, KATNAL1, CLYBL, COPS3, DYNLT4, MEIOSIN, OCC1, IRF2BPL, SH3BGRL3, SMYD3, MACROH2A1, ENTPD1, FAM240B, ZNF664, AKAP1, RFC3, NIPAL1, SAMD9L, RICTOR, KXD1, CDKN3, XKR9, ACSM3, BEND5,
BEST1, C2orf42, GFER, SAXO1, HIGD2B, KIF13B, FGF14, PLCG2, FTCDNL1, NOC3L, TBX18, LGALS3BP, MTAP, BARHL1, KDF1, ANKRD46, ANAPC4, GFM1, KIAA0586, ZDHHC14, ANGPTL6, ADAMTS9, CHORDC1, PDGFRB, TBC1D29P,
SLC7A7, MLEC, CAP1, ASCC1, PSMD3, ZNF84, RPS6KC1, UPF1, LY6G6E, BCCIP, PKHD1L1, AKR1B10, COMP, THAP5, RNF130, SMIM28, MTERF3, HMOX2, CNST, MAB21L4, CLTA, TAL2, RNF212B, PHKB, ABCC11,
CHAF1A, TAX1BP1, NIPSNAP1, OR8A1, CCDC59, MMP13, RAB5C, WEE2, UMODL1, SNU13, CRB1, MIEF1, SNX1, YJU2, GABRA1, ITPR2, SAXO6, TNFAIP1, MOXD1, SEPHS2, COQ7, TNFAIP6, TTC3, TPT1, TP53INP2,
IMP3, ACVR1, GID4, GALT, PMS2, WWP2, SLC25A17, GGACT, PSAT1, DOCK5, GLRA3, DNAAF11, TRBV6-7, FKBPL, TPR, VGLL3, R3HCC1L, NBN, AKR1C3, PDE11A, ABCA9, PEX5, IFT43, BCAR1, DMBT1,
DGUOK, ZMIZ2, RASGRP1, PLA2G4A, PARP12, UTP20, ATP6V0A4, CDR2, LAMA4, JAZF1, BRAF, ACKR3, POLDIP2, OMG, ZNF614, FIGN, DPP10, ZNF83, STEAP1, CEBPZOS, P4HA1, NR6A1, TPP1, RAB24, YARS2,
KANK4, CEP44, PREB, GNB1, ENAH, CHTOP, ZNF224, MGAT5, JUNB, PIM1, DYNLL1, DOCK10, KSR2, GLIS3, OGFRL1, FYTTD1, MAPK6, KIAA0319L, TBC1D10A, TPST2, ODAD2, AMACR, COG1, DRC9, GABPB2,
KNTC1, CASTOR3P, CCDC47, APCS, PEX1, DYNC1I1, IGLV7-46, DDHD2, CHMP3, CYBB, AEN, CREBL2, SEM1, CDC73, DDX47, INTS6, TEAD1, ADAM9, UNCX, ACOT7, CCDC192, ARHGAP22, TRAJ30, CDC27, TMEM105,
ARHGAP25, SRP68, SAFB2, HSD17B7, ACAA1, B3GAT3, PMP22, ADGRE3, PTPN14, EIF2B2, CDK6, ANXA5, CAMSAP2, GNAO1, ADD1, PDP2, SCRIB, MYO10, ARL5B, DZIP3, HMGN4, ZNF780A, GYG1, PLAAT4, EXOC5,
SOX7, PANK2, DPY19L3, SH2D4A, GTF2F2, HMCES, GATAD2B, NCAM2, XPA, ARHGAP27, CENPL, AP4B1, SMIM7, RSL24D1, SWSAP1, SLC25A19, DNAJC1, MPDZ, AGAP3, MRTFB, CCDC178, MKS1, AK9, SLC25A21, SLC30A1,
CLCC1, PEBP4, SMC4, GUCD1, ZNF654, MARCHF10, C1orf141, RUNX1T1, COMMD2, SAXO4, YAF2, PPM1A, ERGIC1, NXPE1, CFAP251, HAPLN1, ULK2, EEFSEC, RBFOX3, TRPC4AP, TMEM200C, MMD, GPRIN1, CLMN, AMPD3,
RYK, SLC38A4, COQ8A, IMPDH1, CHD2, PBRM1, RHOC, HEXB, TOB1, TSHB, IQCF1, TAOK3, TFB2M, MVP, ZNF514, ANKAR, MAN2A1, PRCC, RIPOR2, AGL, RBCK1, ZFP2, ATP13A1, IDH3G, TRAV34,
BTBD9, ZNF493, SEMA5B, KCNK1, DDB2, STXBP3, HBEGF, CUX1, STXBP5L, TMEM248, GREB1L, RPS15A, BCO2, PPIC, PCNX4, NHLRC3, CLCA4, SCGB2B2, MEI1, OR13C5, RAD54L, ANKUB1, NEFM, EFCAB11, SMG5,
EIF5AL1, CLN3, PARPBP, TZMP1, DNAJC7, NDN, ZHX1, PRAMEF1, BBS5, TMEM67, EFCAB13, WDFY4, ATP10D, ARMC8, NAMPT, S100G, ATOH7, HNRNPCL2, IBTK, STRA6, SCML2, RNF167, CLEC2B, USP34, NSMCE2,
PLA2G7, XPR1, SELENOK, CDK15, M1AP, IFI44, GPBP1L1, PPFIA4, RPL26, TMEM18, NUP54, ORC2, MITF, PNMA6F, GTSF1, DNASE1, KISS1, KRTAP23-1, IGF2BP3, GPSM2, UNC5D, SGIP1, SLC7A11, VPS26A, CMTR2,
DCP1B, MIDN, JAM3, DENND1B, KLHL41, RMP64, UQCC2, ESF1, CRYBG3, ARHGAP19, FBXO25, IGSF5, CRYBG2, SMARCD1, SHOC1, TFPT, EFL1, CXCL13, NAGA, AARS2, METTL13, HNRNPLL, RAD51B, GAREM1, TRAJ20,
EPB41L1, FOXK2, KIDINS220, PIGB, ZMAT1, MTERF4, LRRFIP1, GTF2H1, PZP, DNMBP, FYRD1, RPS2, BAG1, RNPS1, UBE2D3, RUSC1, STRN, PACS1, ADGRL4, NUCB2, PDP1, EVI2B, CCDC34, CRACD, TRBV6-2,
MCM6, PDZD8, AFAP1, NPAS3, AASDH, NT5DC1, LPCAT2, NNMT, NOL4L, TMEM236, KY, AHNAK, GARS1, RBFOX2, ANKRD36, TRIM55, ZNF2, NWD1, IL15, METTL23, RALA, LRRIQ3, PKN2, SIMC1, CPE,
RNF213, SNRNP40, KCNE1, FANCD2OS, ACOX1, SYT1, MFAP5, C10orf67, C17orf67, SLC4A9, TRABD2A, ESM1, SUSD1, ZNF384, TNC, ADISSP, MYH9, NBPF19, SMU1, TG, TPM1, FAM228B, EGLN1, VRK3, YARS1,
AKAP10, SACK1A, SREBF2, KRT10, LRRIQ1, TRAJ7, INSIG2, BIRC2, RCAN2, GEN1, EZH1, MAGOHB, CCDC12, EDC3, MLST8, TIAL1, BTG3, TRBV30, COMMD6, FOXN3, ARHGEF1, COX7B2, GPD2, UBE2M, MMP1,
RNF149, PIK3C3, LORICRIN, CDC123, EXPH5, HTD2, DYRK1A, CTDSPL, KLHL8, CUX2, SCNN1A, DLX2, ZKSCAN2, TBC1D8, EEA1, FMO4, KRT8, PRRC2C, SLC44A2, PKP1, NTS, KAZN, TLE2, TTC12, RPS19,
MCTS1, PTPRH, PAGR1, CALB1, ALDH3B2, RASL10B, KIN, CA14, RAB34, SLC25A45, FMN1, TMEM135, SRGAP2, ARHGAP15, BRIP1, DIPK1A, RSKR, JMJD1C, FPR3, MPV17L2, ALAS2, KBTBD4, COP1, DPY30, DCAF5,
FKSG63, ATP2C2, COL28A1, TRBV20OR9-2, ABCC1, DUSP14, CCDC159, AFG3L2, ABCF2, NUPR1, ELOF1, IMPACT, INSM2, USP54, CDC20, APOD, PTMA, PCTP, CARM1, HDAC4, FAM89B, FANCC, GALK2, SYPL1, SLAMF7,
GALNT14, EIF2D, TSPAN14, FANCA, SIRAL1, DTNA, ASB5, GRK4, B3GALT5, BCAS2, PCYT1A, ABCA12, SLC25A51, CEP55, MEIS2, NGLY1, AHCTF1, EIF4H, ZBTB45, ST6GALNAC5, NDUFS2, CPA2, POLR2D, NCAPD3, PCDHGA8,
NSUN3, TES, ZNF841, MAP2K2, NOSTRIN, GABRB3, TBC1D9, CPAP, ZNF432, MNAT1, CMTR1, KAT7, SLC11A2, ORAI1, PLEKHG1, ZMPSTE24, MDH1, PRDM1, TPCN1, SNX19, RNF144A, RNF19A, STPG1, TMEM237, LRIT2,
ICA1, HTR2B, ARF1, DNAJB7, CAT, DERL2, DDAH1, BFSP1, PPME1, ZMYND10, OSBPL9, B4GAT1, FASTKD1, LPP, ERBIN, SLC25A18, MED21, METTL22, CARINH, LYZL1, TEX10, CCDC69, WIPF1, UBE2G2, RGS3,
TP53RK, SCFD1, PDCD10, CASQ2, IDH1, PIGF, RPL36, KCTD5, MAX, CEP83, METTL8, UCK2, SNX2, PSMB5, ZMYM6, CENPS, GABPB1, UIMC1, MAEL, BIRC3, TMED7, GATM, HLCS, ITPK1, IRF3,
HMG20B, OR2L3, RANGAP1, PPP3CA, DCAF6, CREBBP, ZFAND4, CHD1L, YPEL3, GPA33, STX6, ZNF22, MBTPS1, RBM4, ZDHHC5, NCOA6, PFN1, KIF2A, GK, ANKRD17, CEP97, SLC9A1, MGP, RPL27, CELF6,
LAMA1, ABCB1, MTSS2, NUS1, CGRRF1, UQCC6, RUNX1, PREX2, TM2D1, TRIM69, PPP3CB, UCHL5, KIF14, CSNK1A1, SEPTIN2, CALHM6, ROBO4, TTC17, SNRPD3, KIF3B, PRPF19, HYAL4, GRB14, SLC23A2, MYO1C,
ZFP57, SLC9A6, USP25, FRAS1, CLDN6, ASXL1, SV2C, KLRK1, MTCH1, ETNK2, SLC27A5, FMO1, TP53TG5, HACD1, TBL1X, GATA2, RAP2C, SIN3A, HNRNPU, SOCS7, SYT4, PRKCI, DNAI3, WRAP53, DNAH11,
URB1, BOD1L1, PLEKHB1, TOPORS, ZC3H12C, RAB3A, NAV2, NEK6, HS2ST1, MRPL54, ALDH18A1, CHCT1, SPEF2, KANK3, SCAF8, LNPEP, MYO1E, NIT1, GATA6, RAD23B, FXR1, EIPR1, SAMD11, SNRPB2, ADAMDEC1,
CAV2, ERMAP, EVI5, OR6C76, SRF, POP1, IGHV3-74, RGS17, NKD1, MBOAT2, TSGA10, ZNF286A, SYT17, TBC1D22B, TRAF3IP2, HERPUD1, WDR6, H3C15, C19orf47, TMEM242, DDX6, RAPGEF4, ARGFX, SOCS4, GMEB1,
SAMD8, PCDH1, CCP110, COMMD1, CIP2A, DERL1, EXOC6B, TNRC6A, NAA35, ACADL, ROBO1, ZNF704, MIER2, YLPM1, ERICH6, STPG4, IDO1, UBR3, AHDC1, PCBP4, PHYH, REXO5, ME2, SUN3, ZNF639,
TBC1D12, GRIP1, SEMA4B, FKSG49, MTMR8, USO1, NUP43, PTPRF, TTC39C, MRPL3, FLNB, NPIPB8, DLC1, CD47, CD163, ZNF425, TASP1, MLPH, NOX5, NOBOX, MYH7B, PLA2G12A, SORBS1, FGL1, CXCL8,
USP22, HIF1A, CINP, GRIN3A, NCBP2L, ROMO1, MYOM1, STAG1, IFFO2, STARD5, RC3H2, GPR21, C1D, CBR4, IPO7, SLC25A12, GCNT4, EAF1, FAM13B, PLD5, MTSS1, SRSF1, EXTL3, SEZ6L2, CFAP61,
GALNT10, TMEM126B, TMED10, NOB1, ZHX3, C1orf53, PLPP6, YY1, YAP1, GSPT1, UBE2B, SLC18A1, RANBP2, CRLF2, GGPS1, TMEM59, GAPT, SIK3, TMEM176B, GOLPH3, RAD54B, MROH8, KHDC1, BDH1, NRP2
